# multiseptate cell during cellular response to pheromone

Organism: Schizosaccharomyces pombe
Source: PomBase single-locus phenotype annotations

A cell phenotype in which a cell contains more than one septum during a cellular response to a pheromone.

Genes whose perturbation gives this phenotype (1):
- cdc42 (Rho family GTPase Cdc42): cdc42+ (wild_type, Overexpression, microscopy) PMID:24147005

Identifier: FYPO:0006539
Parent terms: is a multiseptate cell
